Organism: Homo sapiens
Source: Gene Ontology annotations
Aspect: biological process
Evidence codes: IBA biological aspect of ancestor

Genes annotated directly (1):
- TTK (TTK protein kinase): involved in, IBA

GO term: meiotic spindle assembly checkpoint signaling
A signal transduction process that contributes to a meiotic spindle assembly checkpoint, that delays the metaphase/anaphase transition of a meiotic cell cycle until the spindle is correctly assembled and chromosomes are attached to the spindle.
Identifier: GO:0033316
Synonyms: meiotic spindle assembly checkpoint; signal transduction involved in meiotic spindle assembly checkpoint
Parent terms: is a meiotic spindle checkpoint signaling; is a spindle assembly checkpoint signaling
